# Increased Heart Left Ventricle Size MP:0010579

Organism: Mus musculus
Source: Enrichr library MGI Mammalian Phenotype Level 4 2024
Set type: genes associated with a phenotype
Resource: http://www.informatics.jax.org/

Genes (46):
- Adam17 (a disintegrin and metallopeptidase domain 17)
- Alpk3 (alpha-kinase 3)
- APOL1
- Arhgap24 (Rho GTPase activating protein 24)
- Atad5 (ATPase family, AAA domain containing 5)
- Atp1a1 (ATPase, Na+/K+ transporting, alpha 1 polypeptide)
- Baz1b (bromodomain adjacent to zinc finger domain, 1B)
- Btbd8 (BTB domain containing 8)
- Cnot3 (CCR4-NOT transcription complex, subunit 3)
- Col11a1 (collagen, type XI, alpha 1)
- Csrp3 (cysteine and glycine-rich protein 3)
- Dnd1 (DND microRNA-mediated repression inhibitor 1)
- Eftud2 (elongation factor Tu GTP binding domain containing 2)
- Egfr (epidermal growth factor receptor)
- Erg (ETS transcription factor)
- Ergic3 (ERGIC and golgi 3)
- Fbn1 (fibrillin 1)
- Fzd8 (frizzled class receptor 8)
- Gcdh (glutaryl-Coenzyme A dehydrogenase)
- Gngt2 (guanine nucleotide binding protein (G protein), gamma transducing activity polypeptide 2)
- Hspb8 (heat shock protein family B (small) member 8)
- Iqcb1 (IQ calmodulin-binding motif containing 1)
- Ldb3 (LIM domain binding 3)
- Man1b1 (mannosidase, alpha, class 1B, member 1)
- Map3k12 (mitogen-activated protein kinase kinase kinase 12)
- Mrgprd (MAS-related GPR, member D)
- Mthfd2 (methylenetetrahydrofolate dehydrogenase (NAD+ dependent), methenyltetrahydrofolate cyclohydrolase)
- Myh10 (myosin, heavy polypeptide 10, non-muscle)
- Myl2 (myosin, light polypeptide 2, regulatory, cardiac, slow)
- Ndufs6 (NADH:ubiquinone oxidoreductase core subunit S6)
- Nexn (nexilin)
- Nos3 (nitric oxide synthase 3, endothelial cell)
- Pdlim5 (PDZ and LIM domain 5)
- Ppp3r1 (protein phosphatase 3, regulatory subunit B, alpha isoform (calcineurin B, type I))
- Prdm15 (PR domain containing 15)
- Raf1 (Raf1 proto-oncogene, serine/threonine kinase)
- Rai2 (retinoic acid induced 2)
- Rxfp3 (relaxin family peptide receptor 3)
- Scn2b (sodium channel, voltage-gated, type II, beta)
- Skil (SKI-like proto-oncogene)
- Slc10a2 (solute carrier family 10, member 2)
- Slc2a12 (solute carrier family 2 (facilitated glucose transporter), member 12)
- Snrk (SNF related kinase)
- Tonsl (tonsoku-like, DNA repair protein)
- Trpm2 (transient receptor potential cation channel, subfamily M, member 2)
- Ttn (titin)
